Disease: pancreatic cancer
Species: Caenorhabditis elegans
Database: Alliance of Genome Resources disease annotations
Description: An endocrine gland cancer located in the pancreas.
Identifier: DOID:1793
Synonyms: cancer of pancreas; cancer of the pancreas; malignant neoplasm of body of pancreas; malignant neoplasm of head of pancreas; malignant neoplasm of tail of pancreas; pancreas cancer
Parent terms: is a endocrine gland cancer; is a Pancreatic Neoplasms
Child terms with annotated genes: malignant exocrine pancreas neoplasm (102); pancreatic endocrine carcinoma (9); islet cell tumor (11); non-functioning pancreatic endocrine tumor (1)
Evidence codes: IEA electronic annotation

Associated genes (166):
- alh-2: marker via orthology, IEA based on ALDH1A1 (Hsa) | implicated via orthology, IEA based on ALDH2 (Hsa)
- R02F2.1: implicated via orthology, IEA based on CCNG1 (Hsa)
- sod-3: implicated via orthology, IEA based on SOD2 (Hsa) | marker via orthology, IEA based on SOD2 (Hsa)
- nhr-60: implicated via orthology, IEA based on RXRA (Hsa)
- hsp-12.2: implicated via orthology, IEA based on HSPB1 (Hsa)
- clpr-3: implicated via orthology, IEA based on CAPN10 (Hsa)
- sek-6: implicated via orthology, IEA based on MAP2K4 (Hsa)
- chk-1: implicated via orthology, IEA based on CHEK1 (Hsa)
- alh-1: marker via orthology, IEA based on ALDH1A1 (Hsa) | implicated via orthology, IEA based on ALDH2 (Hsa)
- nhr-141: implicated via orthology, IEA based on RXRA (Hsa)
- mom-2 (Protein mom-2): implicated via orthology, IEA based on WNT9A (Hsa)
- akt-2: implicated via orthology, IEA based on AKT1 (Hsa) | marker via orthology, IEA based on AKT1 (Hsa)
- atm-1: marker via orthology, IEA based on ATM (Hsa) | implicated via orthology, IEA based on ATM (Hsa)
- ugt-40: implicated via orthology, IEA based on UGT1A7 (Hsa)
- ctl-2: marker via orthology, IEA based on CAT (Hsa)
- metr-1: implicated via orthology, IEA based on MTR (Hsa)
- vab-1: implicated via orthology, IEA based on EPHA3 (Hsa)
- F53A10.2: marker via orthology, IEA based on RAP1GAP (Hsa)
- xpd-1 (General transcription and DNA repair factor IIH helicase subunit XPD): implicated via orthology, IEA based on ERCC2 (Hsa)
- manf-1: implicated via orthology, IEA based on MANF (Hsa)
- cyd-1: implicated via orthology, IEA based on CCND1 (Hsa) | marker via orthology, IEA based on CCND1 (Hsa)
- nhr-2: marker via orthology, IEA based on PPARD (Hsa)
- hsp-12.1: implicated via orthology, IEA based on HSPB1 (Hsa)
- nhr-173: implicated via orthology, IEA based on RXRA (Hsa)
- txt-2: implicated via orthology, IEA based on CHEK1 (Hsa)
- B0024.15: marker via orthology, IEA based on B3GALT5 (Hsa)
- let-23: implicated via orthology, IEA based on EGFR (Hsa)
- F56A4.4: implicated via orthology, IEA based on GSTP1 (Hsa)
- K07C5.3: implicated via orthology, IEA based on LIG3 (Hsa)
- ver-4: implicated via orthology, IEA based on KDR (Hsa)
- ercc-1 (ERCC1-like central domain-containing protein): implicated via orthology, IEA based on ERCC1 (Hsa)
- tag-68: marker via orthology, IEA based on SMAD7 (Hsa)
- Y43D4A.6: implicated via orthology, IEA based on CHEK1 (Hsa)
- nhr-221: implicated via orthology, IEA based on RXRA (Hsa)
- ced-9: implicated via orthology, IEA based on BCL2L1 (Hsa)
- nhr-149: implicated via orthology, IEA based on RXRA (Hsa)
- cdc-42: marker via orthology, IEA based on CDC42 (Hsa)
- par-4: implicated via orthology, IEA based on STK11 (Hsa)
- xpc-1: implicated via orthology, IEA based on XPC (Hsa)
- K03B8.6: marker via orthology, IEA based on MMP9 (Hsa)
- daf-4: implicated via orthology, IEA based on TGFBR2 (Hsa) | marker via orthology, IEA based on ACVR2A (Hsa), TGFBR2 (Hsa); IEA based on TGFBR2 (Hsa)
- pafo-1: implicated via orthology, IEA based on PAF1 (Sce)
- ugt-52: implicated via orthology, IEA based on UGT1A7 (Hsa)
- nhr-206 (Nuclear receptor): implicated via orthology, IEA based on RXRA (Hsa)
- clpr-1: implicated via orthology, IEA based on CAPN10 (Hsa)
- adm-2: marker via orthology, IEA based on ADAM15 (Hsa), ADAM9 (Hsa)
- Y116A8C.10: implicated via orthology, IEA based on RABL3 (Hsa)
- gst-10 (Glutathione S-transferase P 10;glutathione transferase): implicated via orthology, IEA based on GSTP1 (Hsa)
- ptc-3: marker via orthology, IEA based on PTCH1 (Hsa)
- ckr-2: implicated via orthology, IEA based on Cckbr (Rno); IEA based on CCKBR (Hsa) | marker via orthology, IEA based on Cckbr (Rno); IEA based on CCKAR (Hsa), Cckar (Rno), Cckbr (Rno)
- txdc-12.1: marker via orthology, IEA based on AGR2 (Hsa)
- nhr-136 (Nuclear hormone receptor family member nhr-136;Nuclear receptor domain-containing protein): implicated via orthology, IEA based on RXRA (Hsa)
- mtrr-1: implicated via orthology, IEA based on MTRR (Hsa)
- skpo-2: implicated via orthology, IEA based on MPO (Hsa)
- nhr-168: implicated via orthology, IEA based on RXRA (Hsa)
- dpyd-1: implicated via orthology, IEA based on DPYD (Hsa) | marker via orthology, IEA based on DPYD (Hsa)
- Y45G12C.3 (GST N-terminal domain-containing protein): implicated via orthology, IEA based on GSTP1 (Hsa)
- ugt-61: implicated via orthology, IEA based on UGT1A7 (Hsa)
- nhr-154: implicated via orthology, IEA based on RXRA (Hsa)
- hst-3.2 (Sulfotransferase domain-containing protein): implicated via orthology, IEA based on HS3ST2 (Hsa)
- B0001.4: marker via orthology, IEA based on UCK2 (Hsa)
- let-756: marker via orthology, IEA based on FGF2 (Hsa)
- sap-49: marker via orthology, IEA based on SF3B4 (Hsa)
- sod-2: implicated via orthology, IEA based on SOD2 (Hsa) | marker via orthology, IEA based on SOD2 (Hsa)
- ptc-1: marker via orthology, IEA based on PTCH1 (Hsa)
- ugt-42: implicated via orthology, IEA based on UGT1A7 (Hsa)
- kin-34: implicated via orthology, IEA based on CHEK1 (Hsa)
- lig-4 (DNA ligase IV): implicated via orthology, IEA based on LIG4 (Hsa)
- xnp-1: marker via orthology, IEA based on ATRX (Hsa)
- rad-51: marker via orthology, IEA based on Rad51 (Rno)
- skp-1 (mammalian SKIP (Ski interacting protein) homolog): implicated via orthology, IEA based on SNW1 (Hsa)
- eif-4A3: marker via orthology, IEA based on EIF4A3 (Hsa)
- mthf-1: implicated via orthology, IEA based on MTHFR (Hsa)
- F56A4.3: implicated via orthology, IEA based on GSTP1 (Hsa)
- sma-6: marker via orthology, IEA based on ACVR1 (Hsa), ACVR1B (Hsa) | implicated via orthology, IEA based on ACVR1B (Hsa)
- xpf-1: implicated via orthology, IEA based on ERCC4 (Hsa)
- ced-3: implicated via orthology, IEA based on CASP8 (Hsa)
- rad-54.L: implicated via orthology, IEA based on RAD54L (Hsa)
- ahr-1: marker via orthology, IEA based on AHR (Hsa)
- B0228.7: marker via orthology, IEA based on MTAP (Hsa)
- nhr-129: implicated via orthology, IEA based on RXRA (Hsa)
- adh-5: implicated via orthology, IEA based on ADH1C (Hsa)
- nhr-147 (Nuclear Hormone Receptor family): implicated via orthology, IEA based on RXRA (Hsa)
- let-60: implicated via orthology, IEA based on KRAS (Hsa)
- lad-2: implicated via orthology, IEA based on L1CAM (Hsa)
- sel-1: implicated via orthology, IEA based on SEL1L (Hsa)
- nhr-152: implicated via orthology, IEA based on RXRA (Hsa)
- ZK1128.7: implicated via orthology, IEA based on HSPB1 (Hsa)
- let-363: implicated via orthology, IEA based on Mtor (Rno)
- ckr-1: marker via orthology, IEA based on Cckbr (Rno); IEA based on CCKAR (Hsa), Cckar (Rno), Cckbr (Rno) | implicated via orthology, IEA based on Cckbr (Rno)
- nhr-93: implicated via orthology, IEA based on RXRA (Hsa)
- sex-1: implicated via orthology, IEA based on PPARG (Hsa)
- mlt-7: implicated via orthology, IEA based on MPO (Hsa)
- sod-5: marker via orthology, IEA based on SOD1 (Hsa)
- xpo-1: marker via orthology, IEA based on XPO1 (Hsa)
- ctl-3: marker via orthology, IEA based on CAT (Hsa)
- nhr-148: implicated via orthology, IEA based on RXRA (Hsa)
- cas-1: marker via orthology, IEA based on CAP1 (Hsa)
- ugt-39: implicated via orthology, IEA based on UGT1A7 (Hsa)
- cnp-2: implicated via orthology, IEA based on MUC1 (Hsa) | marker via orthology, IEA based on MUC1 (Hsa)
- sod-1 (Superoxide dismutase): marker via orthology, IEA based on SOD1 (Hsa)
- clpr-4: implicated via orthology, IEA based on CAPN10 (Hsa)
- srp-8: marker via orthology, IEA based on SERPINA1 (Hsa)
- apr-1: implicated via orthology, IEA based on APC (Hsa)
- cyc-2.1 (Cytochrome c 2.1): implicated via orthology, IEA based on CYCS (Hsa)
- brc-1: implicated via orthology, IEA based on BRCA1 (Hsa)
- F33D11.10: marker via orthology, IEA based on EIF4A3 (Hsa)
- rnt-1: implicated via orthology, IEA based on RUNX3 (Hsa)
- sma-2: marker via orthology, IEA based on SMAD2 (Hsa) | implicated via orthology, IEA based on SMAD3 (Hsa)
- Y46B2A.3 (Fibrinogen C-terminal domain-containing protein): implicated via orthology, IEA based on MUC1 (Hsa) | marker via orthology, IEA based on MUC1 (Hsa)
- nex-3: implicated via orthology, IEA based on ANXA1 (Hsa)
- agt-1: marker via orthology, IEA based on MGMT (Hsa)
- cyc-2.2: implicated via orthology, IEA based on CYCS (Hsa)
- ver-1: marker via orthology, IEA based on PDGFRA (Hsa) | implicated via orthology, IEA based on KDR (Hsa), PDGFRA (Hsa)
- K02F3.12: implicated via orthology, IEA based on RECQL (Hsa)
- F11E6.8: marker via orthology, IEA based on Met (Rno); IEA based on MET (Hsa)
- ctl-1: marker via orthology, IEA based on CAT (Hsa)
- skpo-1: implicated via orthology, IEA based on MPO (Hsa)
- csp-3: implicated via orthology, IEA based on CASP8 (Hsa)
- daf-2: implicated via orthology, IEA based on IGF1R (Hsa)
- cec-1: marker via orthology, IEA based on CBX7 (Hsa)
- mkk-4: implicated via orthology, IEA based on MAP2K4 (Hsa)
- ugt-37: implicated via orthology, IEA based on UGT1A7 (Hsa)
- nhr-116: implicated via orthology, IEA based on RXRA (Hsa)
- pat-2: implicated via orthology, IEA based on ITGA4 (Hsa), ITGA9 (Hsa)
- rnr-2: implicated via orthology, IEA based on RRM2 (Hsa)
- mrp-1 (ABC-type glutathione-S-conjugate transporter): marker via orthology, IEA based on ABCC3 (Hsa); IEA based on ABCC2 (Hsa)
- Y73B6BL.14: implicated via orthology, IEA based on LIG3 (Hsa)
- zmp-5: marker via orthology, IEA based on MMP2 (Hsa)
- nhr-209: implicated via orthology, IEA based on RXRA (Hsa)
- sma-4: implicated via orthology, IEA based on SMAD4 (Hsa)
- him-10: marker via orthology, IEA based on NUF2 (Hsa)
- gst-25 (Glutathione S-transferase): implicated via orthology, IEA based on GSTP1 (Hsa)
- gst-1: implicated via orthology, IEA based on GSTP1 (Hsa)
- akt-1 (Serine/threonine-protein kinase akt-1): implicated via orthology, IEA based on AKT1 (Hsa) | marker via orthology, IEA based on AKT1 (Hsa)
- pop-1: implicated via orthology, IEA based on TCF7L2 (Hsa)
- pat-4: implicated via orthology, IEA based on ILK (Hsa)
- F21G4.1: marker via orthology, IEA based on SLCO2B1 (Hsa)
- kin-33: implicated via orthology, IEA based on CHEK1 (Hsa)
- txdc-12.2: marker via orthology, IEA based on AGR2 (Hsa)
- rme-2: marker via orthology, IEA based on EGF (Hsa)
- mrp-5: marker via orthology, IEA based on ABCC5 (Hsa)
- gst-41: implicated via orthology, IEA based on GSTP1 (Hsa)
- mrp-7 (Multidrug resistance protein mrp-7): marker via orthology, IEA based on ABCC2 (Hsa)
- cdk-4: marker via orthology, IEA based on CDK4 (Hsa), Cdk4 (Rno)
- arx-3: implicated via orthology, IEA based on ARPC1A (Hsa)
- atl-1 (Serine/threonine-protein kinase ATR;non-specific serine/threonine protein kinase): implicated via orthology, IEA based on ATR (Hsa)
- hda-3: marker via orthology, IEA based on HDAC1 (Hsa)
- gsa-1: marker via orthology, IEA based on GNAS (Hsa)
- ugt-41: implicated via orthology, IEA based on UGT1A7 (Hsa)
- cas-2: marker via orthology, IEA based on CAP1 (Hsa)
- ugt-62: implicated via orthology, IEA based on UGT1A7 (Hsa)
- mes-2: marker via orthology, IEA based on Ezh2 (Rno)
- mrp-2: marker via orthology, IEA based on ABCC2 (Hsa); IEA based on ABCC3 (Hsa)
- lin-45: implicated via orthology, IEA based on BRAF (Hsa)
- ncam-1: implicated via orthology, IEA based on NCAM1 (Hsa) | marker via orthology, IEA based on NCAM1 (Hsa)
- hda-1: marker via orthology, IEA based on HDAC1 (Hsa)
- hsp-25: implicated via orthology, IEA based on HSPB1 (Hsa)
- ver-3: implicated via orthology, IEA based on KDR (Hsa)
- nap-1: implicated via orthology, IEA based on NAP1L1 (Hsa)
- nhr-36: implicated via orthology, IEA based on RXRA (Hsa)
- vhl-1: implicated via orthology, IEA based on VHL (Hsa)
- nhr-207: implicated via orthology, IEA based on RXRA (Hsa)
- gst-23: implicated via orthology, IEA based on GSTP1 (Hsa)
- nhr-208: implicated via orthology, IEA based on RXRA (Hsa)
- daf-1: implicated via orthology, IEA based on ACVR1B (Hsa)

Further genes annotated to more specific terms (45):
ZK1290.5, hsp-1, let-418, cye-1, hrpa-1, R09B5.11, cki-2, jnk-1, toe-1, F09B9.5, chd-3, mcm-7, mpk-1, mek-2, aap-1, iff-1, got-1.2, vab-3, fubl-1, ral-1, acn-1, pld-1, spat-3, dep-1, crt-1,
rlbp-1, jhdm-1, fubl-4, src-1, npr-16, npr-28, try-1, iff-2, age-1, npr-17, spe-54, nex-2, rac-2, fubl-2, ifd-2, src-2, ndk-1, fdgt-1, npr-24, fubl-3
